regulation of response to food
Macaca mulatta, Gene Ontology annotations

Any process that modulates the frequency, rate or extent of a response to a food stimulus.

Identifier: GO:0032095
Parent terms: is a regulation of response to nutrient levels
Regulates: regulates response to food
Child terms with annotated genes: negative regulation of response to food (12); positive regulation of response to food (5)
Aspect: biological process
Evidence codes: IEA electronic annotation

Genes annotated directly (2):
- GHRL (ghrelin and obestatin prepropeptide): involved in, IEA
- PRKCG (protein kinase C gamma): involved in, IEA

Further genes annotated to more specific terms (16):
ADCY3 AGRP BBS2 BBS4 CARTPT GDF15 GFRAL GHSR GPR45 LEP MC4R MKKS NENF NPY OR4M1 PPARA
